# POU3F1 (POU class 3 homeobox 1)

Organism: Homo sapiens
Source: ChEA3 tissue library, cervix
Content: genes co-expressed with the factor in samples of this tissue

Co-expressed genes (300):
GPR142, TRIM40, BTBD17, PRR20C, SOX3, PRR20A, PRR20B, PRR20D, PRR20E, CES1, CP, AC234582.1, SMIM24, AC010184.1, FGF17, CFAP161, GARIN1A, KEL, CRABP1, FTH1, TMEM158, MUC2, AC234582.2, DDX43P3, AP000593.6,
HCG4B, KIAA2013, A4GALT, LTA, LYPD2, RPL13AP20, NLRP9, ATF5, CDCP1, XIRP1, HTR3A, CPTP, PLEKHN1, PPAN-P2RY11, LYPLA2, NIBAN2, ZSCAN5B, MRGPRD, WASF2, SLC22A10, R3HDM4, SH3GL1, GABRR2, SAMD1, GZMM,
AC005077.14, PHC2, AGPAT2, GRK1, CKS1BP3, RRAS, PPDPF, RP11-599J14.2, KLF5, SZRD1, ANXA10, RAPGEF1, RP11-88I21.1, ZNF865, FHL3, MKNK2, SBK3, HES3, NHSL3, HLA-U, PRDX3P3, MMP23B, SEMA4B, RFPL4A, CAP2P1,
ERRFI1, RHOC, TNRC18P2, AC005943.2, BCL7B, ZIC3, HMGA1, LASP1, VPS37C, WNT7B, SLC9A1, RP11-692C24.3, RELA, SH2B2, CTD-2224J9.4, SYDE1, RP5-991C6.2, MUC1, F8A1, TNNC2, RP11-113K21.3, FBRSL1, PPP6R1, RP4-669L17.8, CASP14,
CGA, SCAF1, PANX2, ZNF784, GNA11, SLX9, MCCD1P2, TPD52L2, SERINC2, WDR1, HBA1, SPSB1, SGTA, TRIM8, HSPB1P2, FBRS, CIZ1, TUBB4B, TRIM43B, SLC9A2, ELK1, KLF16, FLOT2, SAMD4B, KCTD5,
ZNF653, EBLN1, NTS, SLC2A1, WFDC10B, WIZ, UBE2Z, H2AB3, UTS2R, OR8D1, DVL1, BRD3, PKM, FAM219A, GPC1, LTB, LRRC8A, BTBD6, RAB35, SAMD10, SRMS, IL33R, GNB2, ZNF787, ZMIZ2,
DUSP7, SPINDOC, ALDOA, ELF4, AC006548.19, UBE2S, SCAMP2, GIPC1, CTD-2318O12.1, AL109927.1, PLP2, BAAT, HYAL3, PSMD4P1, TFE3, IZUMO4, HSPA1A, MAML1, PDLIM7, RARA, GALR2, CT476828.11, CT476828.22, TOR4A, UBASH3A,
RXRA, FITM1, PEX14, PAGE2B, RP11-212D19.4, SHB, STX5, JOSD2, CRTC1, RHOD, ZBTB7A, LMNB2, CPNE9, TRIM74, HSPB1, MEF2D, BOK, SF3A2, MAP1S, MOB3A, PFKP, EPHA8, WBP1LP2, STX1A, IKBKGP1,
SLC41A1, ARSF, EHD2, CDK2AP2, CTD-2550O8.5, B4GALT2, CFB, HYI, RAB11B, IRAK1, NR1D1, SLPI, RP11-666O2.1, RNPS1P1, SUMO3, IER3, TRIR, GAGE2E, PRKCSH, RAVER1, NID2, BORCS8-MEF2B, RNF19B, CAPNS1, CALM3,
DOHH, GOLGA6B, AC073135.3, TBC1D2, C1QL1, PTPRF, KB-1592A4.16, BRPF3, AC068724.1, RAC1P2, CSPG5, ZYX, ZNF768, SF1, RP11-109N23.6, TBC1D13, FBXL14, AP000295.9, PRR12, HK2, PPP1R18, POM121C, DYNLRB1, GRK2, ERI3,
MARK2, MBD6, CTD-2135J3.4, CARD6, CPNE2, PCGF2, SPACDR, RNF187, SPATA45, KDM2A, RPL23AP42, PITX2, RP11-460E7.8, MOB2, PLIN3, SMCO2, TSC22D4, USP17L17, ARHGDIA, MEX3D, RBM38, QSOX1, KHSRP, LRP10, BTBD2,
CNPPD1, DNAJA4, PIP5K1C, BCL9L, SQSTM1, SLC6A8, BRME1, RP11-197B12.1, ADRM1, RALGDS, RNF220, LDLRAP1, KMT5AP1, NFIC, ABCD1, AC018638.1, INTS15, RP5-1087E8.2, TMEM45B, COL20A1, CA5BP1, RP11-757O6.6, CHERP, SERPINB4, VCX3A
